Disease: autosomal recessive pyridoxine-refractory sideroblastic anemia 3
Species: Caenorhabditis elegans
Database: Alliance of Genome Resources disease annotations
Description: A sideroblastic anemia that is characterized by homozygous or compound heterozygous mutation in the GLRX5 gene on chromosome 14q32.
Identifier: DOID:0080343
Synonyms: pyridoxine-refractory sideroblastic anemia 3; SIDBA3; sideroblastic anemia-3
Parent terms: is a autosomal recessive disease; is a sideroblastic anemia
Evidence codes: IEA electronic annotation

Associated genes (1):
- glrx-5 (Glutaredoxin-related protein 5, mitochondrial): implicated via orthology, IEA based on GLRX5 (Hsa)
